Organism: Caenorhabditis elegans
Source: Alliance of Genome Resources disease annotations
Evidence codes: IEA electronic annotation

Associated genes (1):
- cki-2 (Cyclin-dependent kinase inhibitor domain-containing protein): marker via orthology, IEA based on CDKN1A (Hsa)

Disease: maxillary sinus squamous cell carcinoma
A squamous cell carcinoma that is located in the maxillary sinus.
Identifier: DOID:7910
Synonyms: epidermoid carcinoma of the maxillofacial sinus
Parent terms: is a maxillary sinus cancer; is a squamous cell carcinoma
